Organism: Homo sapiens
Source: Enrichr library Rummagene kinases
Set type: gene sets mined from supplementary tables of open-access papers
Resource: https://rummagene.com/

Genes (85):
- CELF2 (CUGBP Elav-like family member 2)
- ELMO1 (engulfment and cell motility 1)
- CPM (carboxypeptidase M)
- PDGFC (platelet derived growth factor C)
- NLRP1 (NLR family pyrin domain containing 1)
- NPPB (natriuretic peptide B)
- SHMT1 (serine hydroxymethyltransferase 1)
- MITF (melanocyte inducing transcription factor)
- MS4A4A (membrane spanning 4-domains A4A)
- KLF7 (KLF transcription factor 7)
- PSTPIP2 (proline-serine-threonine phosphatase interacting protein 2)
- DEPTOR (DEP domain containing MTOR interacting protein)
- JAK1 (Janus kinase 1)
- RBMS2 (RNA binding motif single stranded interacting protein 2)
- PDE4D (phosphodiesterase 4D)
- SRGAP2 (SLIT-ROBO Rho GTPase activating protein 2)
- GRB10 (growth factor receptor bound protein 10)
- PALD1 (phosphatase domain containing paladin 1)
- SORT1 (sortilin 1)
- HECTD4 (HECT domain E3 ubiquitin protein ligase 4)
- ZBTB16 (zinc finger and BTB domain containing 16)
- EEF1A2 (eukaryotic translation elongation factor 1 alpha 2)
- TXNIP (thioredoxin interacting protein)
- LHFPL6 (LHFPL tetraspan subfamily member 6)
- MRC1 (mannose receptor C-type 1)
- JAZF1 (JAZF zinc finger 1)
- CLEC4E (C-type lectin domain family 4 member E)
- CALCRL (calcitonin receptor like receptor)
- CCL18 (C-C motif chemokine ligand 18)
- CD83 (CD83 molecule)
- TPM1 (tropomyosin 1)
- CHKA (choline kinase alpha)
- CCND3 (cyclin D3)
- INSR (insulin receptor)
- HCLS1 (hematopoietic cell-specific Lyn substrate 1)
- CSGALNACT1 (chondroitin sulfate N-acetylgalactosaminyltransferase 1)
- NCOA3 (nuclear receptor coactivator 3)
- MB (myoglobin)
- ADGRG6 (adhesion G protein-coupled receptor G6)
- THNSL2 (threonine synthase like 2)
- SGMS1 (sphingomyelin synthase 1)
- GLCCI1 (glucocorticoid induced 1)
- CCL3L1 (C-C motif chemokine ligand 3 like 1)
- ALOX15B (arachidonate 15-lipoxygenase type B)
- TMEM255B (transmembrane protein 255B)
- AKAP13 (A-kinase anchoring protein 13)
- GLIS3 (GLIS family zinc finger 3)
- CCL3L3 (C-C motif chemokine ligand 3 like 3)
- PRKCE (protein kinase C epsilon)
- ZDHHC14 (zDHHC palmitoyltransferase 14)
- ALCAM (activated leukocyte cell adhesion molecule)
- CCL3 (C-C motif chemokine ligand 3)
- CLDN5 (claudin 5)
- DSCAML1 (DS cell adhesion molecule like 1)
- SIRT5 (sirtuin 5)
- FMN1 (formin 1)
- TBXAS1 (thromboxane A synthase 1)
- FOXN3 (forkhead box N3)
- AXL (AXL receptor tyrosine kinase)
- TMC7 (transmembrane channel like 7)
- SMAP2 (small ArfGAP2)
- TBC1D16 (TBC1 domain family member 16)
- LIMD1 (LIM domain containing 1)
- NPPA (natriuretic peptide A)
- CCDC146 (coiled-coil domain containing 146)
- MAN1A1 (mannosidase alpha class 1A member 1)
- ADAMTS10 (ADAM metallopeptidase with thrombospondin type 1 motif 10)
- ANTXR1 (ANTXR cell adhesion molecule 1)
- IMMP2L (inner mitochondrial membrane peptidase subunit 2)
- SRGAP1 (SLIT-ROBO Rho GTPase activating protein 1)
- PDK4 (pyruvate dehydrogenase kinase 4)
- GAB1 (GRB2 associated binding protein 1)
- MS4A4E (membrane spanning 4-domains A4E)
- FKBP5 (FKBP prolyl isomerase 5)
- CHPT1 (choline phosphotransferase 1)
- ZNF846 (zinc finger protein 846)
- LDLRAD4 (low density lipoprotein receptor class A domain containing 4)
- CD163 (CD163 molecule)
- TGFBR3 (transforming growth factor beta receptor 3)
- NHSL1 (NHS like 1)
- PDE3B (phosphodiesterase 3B)
- VSIG10L (V-set and immunoglobulin domain containing 10 like)
- EGR1 (early growth response 1)
- FOSB (FosB proto-oncogene, AP-1 transcription factor subunit)
- RCSD1 (RCSD domain containing 1)

Set: PMC9528698-NIHMS1835045-supplement-Supp Table 44 25.xlsx-TTN control-Gene TTN
Study: PMC9528698
